# pericentriolar

Organism: Homo sapiens
Source: Harmonizome dataset GeneRIF Biological Term Annotations
Set type: biological term
Association: gene-biological term associations from literature-supported statements describing functions of genes
Measurement: association by literature curation

Genes (17):
BRCA1, CALM1, CCDC28B, CDK5RAP2, CEP126, CEP192, CNTROB, CPAP, HAP1, HOOK2, HOOK3, NEK2, PCM1, PIBF1, PLK1, RAB11A, RAB11B
